Organism: Rattus norvegicus
Source: Gene Ontology annotations
Aspect: molecular function
Evidence codes: IBA biological aspect of ancestor; IEA electronic annotation; ISO sequence orthology; ISS sequence or structural similarity

Genes annotated directly (5):
- Slc26a1 (solute carrier family 26 member 1): enables, ISS; IBA; ISO
- Slc26a2 (solute carrier family 26 member 2): enables, IBA; IEA; ISO
- Slc26a6 (solute carrier family 26 member 6): enables, IBA; IEA; ISO
- Slc26a7 (solute carrier family 26 member 7): enables, IBA; ISO
- Slc26a8 (solute carrier family 26 member 8): enables, IBA; IEA; ISO

Genes annotated directly: enables, IBA (5):
- Slc26a10 (solute carrier family 26, member 10)
- Slc26a3 (solute carrier family 26 member 3)
- Slc26a4 (solute carrier family 26 member 4)
- Slc26a5 (solute carrier family 26 member 5)
- Slc26a9 (solute carrier family 26 member 9)

GO term: oxalate transmembrane transporter activity
Enables the transfer of oxalate from one side of a membrane to the other. Oxalate, or ethanedioic acid, occurs in many plants and is highly toxic to animals.
Identifier: GO:0019531
Synonyms: oxalic acid transporter activity
Parent terms: is a dicarboxylic acid transmembrane transporter activity
